Organism: Homo sapiens
Source: Harmonizome dataset HuGE Navigator Gene-Phenotype Associations
Set type: phenotype
Association: gene-phenotype associations by automated GWAS curation
Measurement: genetic association by text-mining

Genes (14):
- UGT1A3 (UDP glucuronosyltransferase family 1 member A3)
- UGT1A6 (UDP glucuronosyltransferase family 1 member A6)
- ABCB11 (ATP binding cassette subfamily B member 11)
- CETP (cholesteryl ester transfer protein)
- UGT1A10 (UDP glucuronosyltransferase family 1 member A10)
- UGT1A8 (UDP glucuronosyltransferase family 1 member A8)
- UGT1A1 (UDP glucuronosyltransferase family 1 member A1)
- HBB (hemoglobin subunit beta)
- NOD2 (nucleotide binding oligomerization domain containing 2)
- ABCG8 (ATP binding cassette subfamily G member 8)
- ABCB4 (ATP binding cassette subfamily B member 4)
- APOC1 (apolipoprotein C1)
- APOB (apolipoprotein B)
- APOE (apolipoprotein E)

Set: Cholelithiasis
